Joubert syndrome 13
Xenopus laevis, Alliance of Genome Resources disease annotations

A Joubert syndrome that has material basis in homozygous or compound heterozygous mutation in the TCTN1 gene on chromosome 12q24.

Identifier: DOID:0110982
Synonyms: JBTS13
Parent terms: is a Joubert syndrome
Evidence codes: IEA electronic annotation

Associated genes (1):
- tctn1.L (tectonic family member 1 L homeolog): implicated via orthology, IEA based on TCTN1 (Hsa)
